MYO3A (myosin IIIA)
Homo sapiens, KEA3, prePPI library

Content: binding partners predicted by PrePPI

Interacting proteins (160):
DYRK1A, CDK12, MAP3K10, PDGFRB, MARK2, NRK, LMTK1, ADGRV1, LMTK3, USH1C, ULK2, CAMKK1, NLK, MYO3B, TRPA1, GNAT2, CNGB3, OBSCN, STK4, CLK4, HUNK, CDKL5, YWHAZ, TNK1, MYO1A,
PRKCE, WHRN, PIM1, SGK2, CDK5R1, CAMK2B, PRKAR2A, MYO7A, MYO15A, PHKG1, GUCY2D, PIK3R4, TNIK, GRK1, EGFR, TECTA, PRKAR1B, ERN2, ESPN, CSNK1G2, IRAK1, MYO6, SOBP, OTOR, PSKH2,
TRIB1, CHD7, PRKACA, NEK2, ALMS1, LRRK2, INSR, MARK4, CCNB1, PRKAR2B, IRX5, CHRNB2, NTRK3, RAB3A, ROCK1, GUCY2F, GNAT1, LHFPL5, ACVR1B, PRKAA1, PRKD1, MERTK, MAPK15, COCH, MAP2K7,
WNK2, VSX1, PAX6, MEX3B, SOX2, YWHAQ, USH1G, FER, EIF2AK3, CDK18, NEK3, ERN1, TRIO, USH2A, CLK3, TNNI3K, RIPK1, WDR1, POLR2M, YES1, MAP3K13, SIK1, MYZAP, EIF2AK1, GRK7,
JAK2, CAMKK2, RAX, VRK1, ULK1, MAP3K2, EML2, BRSK1, CABP4, DAPK1, TAOK3, NEK4, MAP3K3, ALK, FLT3, PDGFRA, PAX3, SNRK, PKN3, ROCK2, MAP3K1, FYN, MTOR, NIM1K, PRKCA,
PTK2, USP7, STK33, PAK2, MAP3K11, MAP3K9, AKT1, MAP3K21, MAPK7, MAP3K12, CRX, PRKG2, PAK1, IRAK3, PRKACG, UHMK1, MYCBPAP, TGFBR1, NEK11, CLK1, KALRN, CDKL2, IGF1R, LIMK1, TBL1X,
PHKG2, PDPK1, KIT, LMTK2, GLRA1, INSRR, TMC1, CDC42BPA, SPEG, NEK8
